Transcription factor: FOXO3 (forkhead box O3)
Species: Homo sapiens
Database: ChEA3 tissue library, other lower GI
Content: genes co-expressed with the factor in samples of this tissue

Co-expressed genes (300):
SORT1 ZNF106 RAPGEF2 HIPK1 DOCK9 TCF20 DIP2B PCNX1 SNX30 RREB1 TRIM2 KIAA0232 PTPRJ CLCN3 EEIG2 REPS1 TRIO TMTC2 IPO5 CBL MAPK1 AMER1 SUSD1 ATP11B BMP2K
CAMK2D AGFG1 USP24 ARFGEF2 AMOTL1 CEP350 BACH1 GAPVD1 JAK1 CNOT1 ARHGAP35 RMND5A PRR14L CTNNB1 TP53BP2 TACC1 KDM3B PDE4D AGO1 SP1 NCOA2 USP32 RNF169 WAPL SGCD
LPP CILK1 LRPPRC HIVEP1 SPTBN1 ATG2B EIF4B LRBA KLHL15 TRIP12 UBR3 RHOBTB3 ECPAS FRAS1 USP38 USP9X BIVM-ERCC5 APAF1 KIF1B CPD RPS6KA3 KIDINS220 SYDE2 IGF2BP3 ENAH
CASK CLTC SYNJ2 SETD2 ATF6 RAB3GAP2 TRRAP DENND4C DMD DICER1 MPDZ AHR UGT8 ITGA1 CDS2 KCTD20 PTK2 MYO1B IGF2R ATE1 NR3C1 AVL9 ARRDC4 BMPR2 PPP1R15B
KIF5B MEGF9 FAT1 AFDN ICE1 KIF3B BMPR1A DYRK1A ASH1L TNS3 SPG11 NCKAP1 PLOD2 NSD1 NOTCH2 VPS8 GALNT1 DNAJC13 ZBTB34 ACAP2 EPG5 EXOC2 CLASP1 SNX18 LMBR1
NNT DYNC1H1 NUP153 CYP51A1 SH3RF1 GAB1 PTPRG CRKL TNKS ATP7A SCAF8 ROCK2 MAP2 CDK13 RLIM FRYL SSH2 SPRY2 ZC3H12C CKAP5 ZNF518B RIMS3 ANO6 KDM3A NBAS
POU2F1 CAND1 BRWD3 MAP2K4 SEC24A BLTP3B CDK6 MTMR1 ERBIN EP300 DCUN1D3 TRIM24 PANK3 ANK2 WDFY1 ALS2 LIFR PDLIM5 PALM2AKAP2 NPTN FZD5 LIN7C NSD2 ITPRID2 SLMAP
PGAP1 ANAPC1 GRK3 HECA PPP2R5C ETV6 IL1RAP SLC12A2 UBE4A FARP2 UBE3C AHCTF1 COPB1 ZBED6 APC DSP PIK3C2A ANKRD17 SEC24B PJA2 FEM1B RABGAP1L DMXL1 FBXO34 USF3
RCOR1 SESN1 MED14 ANKRD50 CEP192 TBC1D9 AKAP12 STAG1 DOP1A PRKAR2A UBR2 ERLIN2 PDS5A DDAH1 MSH6 FN1 LBR PDE3A SPRED1 ZNF318 MAN1A2 FBXO38 NIPBL PBRM1 MALT1
ADAR SYNPO2 RASSF3 DENND11 NUP98 NCOA1 RABGAP1 IQGAP1 CNOT6L CRYBG3 TBC1D1 CAMSAP1 RPS6KC1 CCNG2 KIF13A ZZZ3 CACNA1E LRRC55 DCAF1 DSE KPNA4 ZDBF2 CAMK4 RAB3C ARID2
OTULIN PHF3 NR2C2 MYH10 TEK RLF MCTP1 GFPT1 NUP205 SYT4 FOXJ3 SMCR8 CREG1 SPAST TOPBP1 PIRT TRAPPC11 PIKFYVE XDH ARHGAP31 ERCC6 PDE3B N4BP2 ZNF134 PELI2
ZNF792 ESYT2 MERTK SMCHD1 RELCH ADGRL3 OCLN DHX9 ARHGAP26 PDE4DIP ATP9A SERTAD2 EEF1A1 CSDE1 NEO1 GNS MTSS1 JCAD EPRS1 BTAF1 GTF3C4 CHRNA3 KLHDC10 BLTP1 AKAP6
